# U251MG

Organism: Homo sapiens
Source: Harmonizome dataset CCLE Cell Line Gene Expression Profiles
Set type: cell line
Association: gene-cell line associations by differential expression of gene across cell lines
Measurement: gene expression by microarray

Human glioma cell line. Morphology: glial; Species: human; Tumor: glioma. (BRENDA Tissue and Enzyme Source Ontology, BTO_0002035)

High expression (252):
GPM6A, GALNT17, SPAG17, CTNND2, POPDC1, GPM6B, FTO, CNEP1R1, ZBTB20, MIR9-2HG, HS3ST3A1, PEX12, ARSF, CNR1, CFAP107, FAM13C, CAPS, MAP3K4, WARS2, AIF1L, SGCE, PIPOX, LAMP2, HS3ST3B1, MAN1A2,
QKI, RPE65, NKAIN3, CHIC2, TAB2, GFAP, ZNF436, EPHA3, PLEKHG1, PCDH20, CDH4, HRCT1, CYP46A1, TRIM45, PPP1CB, LYPD1, XKR4, PDE1C, EXOC1, GLDN, HSPA5, APC, CLOCK, NDP, TTC19,
LRRCC1, COL14A1, CPA6, FBXO32, ITFG1, SKIC8, STK17A, SCRG1, ARHGEF4, NRP2, UBE2H, IRX1, LONP2, LRP1B, RPGRIP1L, PHKB, CDON, MCC, HNMT, POLR2B, CYB5D2, ENPP6, NR2E1, AKTIP, ACSBG1,
MANF, PTPRB, PSAP, RTL8C, MIR99AHG, CHST3, RTL3, COX18, AMOT, FABP7, VPS13D, PTPN12, ELMOD1, MMUT, SAT2, CHD9, FBXO3, SCN4B, AGPS, STX8, ARPP19, DRC9, VIT, SLC27A1, GASK1B,
TMEM50B, VLDLR, PHGDH, SERAC1, EML1, ATP1B2, VPS41, PGM2L1, POPDC3, AMPD1, ATP1A1, FAM149B1, RGMA, KLHL9, NOTCH2, GLIPR2, TRIM4, VEZF1, VPS8, PLEKHB1, DERL2, PJA2, LAYN, POU3F2, PDIA3,
MORF4L1, PCDHB10, PTPRZ1, FBXL5, SPARCL1, PPP2R2B, ABI3BP, SRP72, RHOJ, SLC38A7, SLC38A3, ANKFY1, CCDC160, SNX13, PRSS35, SCRN3, EYA4, OTOGL, PARP14, MRPL33, PREP, CYP19A1, BCAS2, SRI, ABCA13,
PDGFRA, TIGD6, LY96, TKTL1, ERICH3, CFI, CFAP95, ITM2B, RDX, EID1, TSPAN3, ZNF471, RCN2, POMGNT1, SOX2, ASB1, MTHFD2L, ATXN1, LOC730098, SLC25A5-AS1, INPP5K, MAGI2, MAML2, PFN2, PRICKLE1,
ORMDL1, REEP5, PDPR, UNC5C, TTC28, NIM1K, TMEM165, SERF2, VPS4A, SSX2IP, PIGS, TMPRSS5, PCDHB9, DNAJB11, CNP, SYNM, MAPK6, STK36, SPPL2A, COL21A1, VPS35, DPP8, ZNF697, PDLIM4, RBM18,
NPY1R, SALL3, SLC44A5, PDHX, RARB, BCLAF3, DNAJB9, GAP43, TLR4, FEZ1, PRICKLE2, MORN2, WDR44, SYT11, CRAT, SPATA6, SERINC5, FIGN, ZSWIM7, NPAS3, ZDHHC4, PLXNB3, SLC27A6, ARHGAP36, HS3ST6,
CALCRL, C1QTNF1, TKT, RCAN1, DHRSX, BBS2, SENP8, CELSR2, BICD1, TRADD, SEC22A, GOLM2, SLC6A6, C2orf42, GXYLT2, CD58, CRYAB, RRAGB, ZNF287, DYNC1LI2, USB1, LOC100507217, DPY19L3, TRPM3, LOC541472,
USP8, PNPLA8

Low expression (295):
BAHCC1, RRP7A, SYNPO2L, GALT, LOC100506999, MLNR, INSL5, PP12613, PLCL1, LOC284600, MTUS2, L1TD1, C10orf95, OPN5, DCAF4, NRXN2, LCP2, AFM, LHX4, LILRA1, DAW1, PCDHGA11, LACRT, ACTL6B, ADAM8,
PDPK1, CRP, LINC00470, KNDC1, IL9, PROK1, SNORD8, CYC1, NETO1, TEDC1, NPVF, ERG, FABP2, LRTM3, EPN3, LOC100128751, SRCAP, CDKN2C, TMCO6, SAGE1, NAA15, CFAP52, CAMKK2, LRRC3B, SLC6A1,
EIF6, FAF1, INO80C, CABP2, NKX6-1, HSF1, TAL1, MYRF-AS1, MIF, SFSWAP, CHRNE, FAM24B, IMPG1, CHRNA10, NCOA3, TRAP1, MUC12, ABCA9, IGHV3-7, E4F1, RSPH6A, RTP1, GPR65, AGO2, RBP2,
THEMIS, STAP1, ANGPTL1, FHAD1, GCN1, PPBP, SPMIP5, CARD14, PDLIM1, MAFG-AS1, H1-1, MRPS35, SHC3, RGS13, SLC38A4, TRAPPC8, FBRS, MAGEB18, BLNK, NUDT13, TAF3, SPATS2, GZMM, EML2, KCNJ16,
MMRN2, RRN3P3, LINC00851, FAM227B, LINC01588, BEND2, CTDP1, LOC400940, SIGMAR1, IL22, APOBR, ACE, CELA2A, PPP1R2C, KCNG3, TNP2, SACK1E, ARSG, MYOZ2, GP9, PTBP3, SLA2, DSTNP2, NUP155, IL2,
CHRAC1, CCL24, SARS2, KRAS, ZIC5, DQX1, AVIL, CERS1, DEFA5, RBM25, RBP7, LOC284798, PYM1, LINC00102, OBP2B, HSPA1B, IRF7, GNRH2, DNM1P46, SMOC2, NEXMIF, LOXHD1, CACNA1B, LOC100507560, OR3A3,
LINC00290, NR0B2, YY1, NPPB, DSPP, ARF6, NOXO1, PLEKHA8P1, ALPL, LINC00347, FRY-AS1, AP3D1, SRRM2, BASP1-AS1, PHKA1-AS1, MARK2, AHSA1, R3HDML, CD96, USP12, KY, ZNF668, ARL10, LRTM2, MEP1A,
TSPYL3, FAM110A, BAZ2A, EWSR1, SCAF4, HMGA1, ULBP1, RFWD3, EEF1AKMT1, SAXO5, CRX, TPM3, WFDC8, GABRR3, SLX4IP, SLC22A2, TARBP2, HSPA1L, CSTL1, CST11, DGKE, UBN1, KCTD4, PPP1R16B, SLC12A7,
CALCA, CPPED1, OPRL1, SNHG11, MAGEB6, PPHLN1, KLK15, PKDREJ, IGFL1, QNG1, RTTN, DLX4, PRKCG, CKM, SLC52A1, WNK1, PCDHA9, ANKRD11, SEMA7A, PYCR3, ATP8B4, GCK, SPOCK3, PWP1, ATAD3C,
FABP4, CNBD1, LOC255654, MPPED1, PTGIS, NUP50, CD27, KNOP1, CEP72, THEM6, LINC00482, SEMA3D, PKMYT1, BANP, CHCHD10, DLGAP1, STXBP2, CHD4, ZNF296, LHX5, LINC00261, VRK2, FLJ35816, TUBA8, PODN,
GRIK1, CABP1, ADIRF, SIGIRR, PALB2, SLC6A15, NACA2, KISS1, ADAMTSL4, SLC6A4, IL26, TRPV4, NTF3, C8orf82, CCDC38, PTGER3, TRMT9B, SETD1A, HPS5, HEYL, TMEM216, NKAIN1, MYCN, KLHL1, MIS18A,
PRAC1, LINC00901, TEX11, ZFPM2, RIOX1, ZC3H3, EFNB1, E2F3, UTP20, ADCY1, RBMXL2, CD160, OLFM4, LDAF1, FAM241A, ERICH5, ADNP2, CNKSR1, RBPJL, SCGB2A2
